FOXS1 (forkhead box S1)
Homo sapiens, ChEA3 tissue library, muscle

Content: genes co-expressed with the factor in samples of this tissue

Co-expressed genes (300):
KIAA1755, LRRC71, APOD, MIA, ALLC, DCDC2C, ADGRB1, ENTPD2, DAZ2, DTX1, C4B, FOXD2, NR1H3, MAG, PODNL1, ITGB4, C4A, FGFBP2, LAG3, FMO1, GLI1, CLDN1, AC090954.5, SLCO1C1, OLFML2B,
SAP25, PTGDS, CD22, RP11-613E4.5, PHYHIP, TRIB2, CC2D1A, AC011515.2, IGFBP7, PHLDB1, SIN3B, LTBP3, TAC1, PLEKHB1, PEAR1, NAPSB, MICALL2, SIPA1, SLC26A10P, PLK5, GJB2, ATP13A2, PAPLN, KCNIP1, MIR1199,
MMP28, PALM3, GSN, GCGR, EVL, RP11-325P15.1, LHFPL6, HLA-DRB5, FAM156B, SUSD2, LCAT, COXFA4L2, RNASET2, RP4-800G7.2, RP4-666O22.3, VIT, TINAGL1, PLEKHA4, NTN4, WFDC1, INSRR, ACAN, LENG8, PLXND1, WWP2,
NR2F2, RAB4B, SERTAD4, ARHGEF25, HAPLN3, TRAC, AL589743.1, MAP3K6, EFNB1, PTCH2, NOTCH3, POM121L9P, COL8A1, GNRH1, FOXE1, PCDH8, COL16A1, FAM43A, MPPED1, THBS4, KCNK17, CSAD, KRT87P, DENND6B, TENM2,
ACTA2, NRXN2, KLHDC8A, BRME1, ZNF488, CYP1B1, ECRG4, PPP1R14A, LRCOL1, AL513122.1, CCNL2, COL5A3, ATP10A, TAGAP, CCDC190, STK38, PGBDF, CALD1, GGT5, LCNL1, CROCC, APBB3, DEF6, PKDCC, ZMYND15,
SFRP5, TFAP2E, FHIP1B, ARHGAP33, GZMK, FAM156A, RP11-467J12.4, CYTH3, COL9A3, CMAHP, RP1-152L7.5, ZNF251, ELN, GSDMD, FOXD1, ELOCP20, SCUBE3, ADAMTS10, LYZL1, CYGB, RPS3AP53, SCN3A, PPT2-EGFL8, RP5-1052I5.2, AEBP1,
PLPPR4, CFAP410, PRB2, SIDT2, TTLL3, TAF1C, AC008746.10, TCIRG1, KRT86, TGM1, ERMN, COL4A1, ARHGEF17, ARHGEF1, PLXDC1, DAZ4, BGN, ANGPTL7, CH507-9B2.1, TAGLN, TSPAN11, TMEM59L, SDC2, LRCH4, TRAF5,
FRMD4A, EFHD1, U82695.9, DSTN, RAB3IL1, MICAL2, LRRC32, ACCS, INAFM1, BMP1, TMEM198B, PDLIM7, MAPK8IP3, FBLIM1, RGL1, ARHGAP4, RTP5, DAZ1, YWHAH, TRIM47, FOXC2, PPIAL4C, SPARC, PXDC1, IQSEC3,
CDK10, IRF3, ITGB7, RABL2A, CPLX1, BST1, HAUS7, TMEM130, PHETA2, HLA-B, HRCT1, PRCD, PAGR1, PLEKHG2, CYS1, LPIN3, CDH19, PTMS, THBS3, RHOJ, NAGK, EXOC3L2, HOXD1, SIGIRR, NTF3,
PHLDA3, NXPH4, KCTD20, DTX3, FAM193B, FEV, PCED1A, QTRT1, RGS7, CDK5RAP3, FES, ZNF783, SLC17A7, SHISA6, LOXL2, RABL2B, PRRT2, OAF, MFGE8, CAVIN1, SORCS2, ECM2, THEM5, ADAMTS7, PDLIM2,
FCHSD1, BOK, FAM20C, RP11-588F10.1, RP11-552J9.11, NRXN3, ABHD4, GALNT10, CCN2, RHBDF1, OLFM2, C2orf66, GPR173, CCDC188, MYH9, LZTR1, CDK9, GKN1, EML3, ITGB1BP1, ANKRD13D, FZD2, ANKH, RP11-456N14.6, PLVAP,
GKN2, RXFP1, TRBV4-1, JAG1, IFNGR2, C11orf24, GPAT2, INHBA, NPDC1, ADA, TRPC6, NCDN, ADGRE5, PCOLCE, HCG9P5, AMIGO2, ADCY3, RUSC1, ETV4, TMC8, POSTN, ARFGAP1, RP11-517P14.7, MATN3, SLC6A1
